# steroid binding

Organism: Gallus gallus
Source: Gene Ontology annotations
Aspect: molecular function
Evidence codes: IBA biological aspect of ancestor; IEA electronic annotation; ISS sequence or structural similarity

Binding to a steroid, any of a large group of substances that have in common a ring system based on 1,2-cyclopentanoperhydrophenanthrene.

Genes annotated directly (2):
- ESR2 (estrogen receptor 2): enables, IEA; ISS
- GPER1 (G protein-coupled estrogen receptor 1): enables, IBA; IEA

Genes annotated directly: enables, IEA (6):
AR, ESR1, ESRRB, ESRRG, NR3C1, PGR

Genes annotated directly: enables, IBA (4):
- HSD11B1A (hydroxysteroid 11-beta dehydrogenase 1A)
- HSD11B1B (hydroxysteroid 11-beta dehydrogenase 1B)
- PAQR7 (progestin and adipoQ receptor family member 7)
- PAQR8 (progestin and adipoQ receptor family member 8)

Further genes annotated to more specific terms (56):
A0A8V0XN35, ANXA6, APOA1, ATP1A1, CAV1, CD81, CETP, CYP2R1, FABP1, FABP9, GAS1, GC, GPR141, GPR155, GRAMD1B, GRAMD1C, INSIG1, INSIG2, LOC100858944, LOC101748775, LOC112532644, LOC114977882, LOC121107540, LOC431250, MINAR2,
NFE2L1, NINJ2, NPC1, NPC2, OSBP, OSBP2, OSBPL10, OSBPL11, OSBPL2, OSBPL5, OSBPL6, OSBPL7, OSBPL8, OSBPL9, PTCH1, RORC, SCAP, SCARB2, SCP2, SIDT1, SMO, STAR, STARD3, STARD3NL, STARD4,
STARD5, TMEM173, TMEM199, TMEM97, VDAC2, VDR

Identifier: GO:0005496
Parent terms: is a lipid binding
Child terms with annotated genes: vitamin D binding (3); sterol binding (52); lithocholic acid binding (1); steroid hormone binding (4)
